GO term: translation initiation factor binding
Species: Danio rerio
Database: Gene Ontology annotations
Description: Binding to a translation initiation factor, any polypeptide factor involved in the initiation of ribosome-mediated translation.
Identifier: GO:0031369
Parent terms: is a protein binding
Child terms with annotated genes: eukaryotic initiation factor 4E binding (2)
Aspect: molecular function
Evidence codes: IBA biological aspect of ancestor; IEA electronic annotation; IPI physical interaction

Genes annotated directly (6):
- dapl1b.1 (death associated protein like 1b, tendem duplicate 1): enables, IPI with eif5a PMID:36653451
- eif3ba (eukaryotic translation initiation factor 3, subunit Ba): enables, IEA
- eif3c (eukaryotic translation initiation factor 3, subunit C): enables, IEA
- eif3f (eukaryotic translation initiation factor 3, subunit F): enables, IEA; IBA
- gle1 (GLE1 RNA export mediator): enables, IBA
- polr2d (RNA polymerase II subunit D): enables, IBA

Further genes annotated to more specific terms (2):
eif4ebp3l ybx1
